# germinal center formation

Organism: Homo sapiens
Source: Harmonizome dataset GO Biological Process Annotations 2015
Set type: biological process

The process in which germinal centers form. A germinal center is a specialized microenvironment formed when activated B cells enter lymphoid follicles. Germinal centers are the foci for B cell proliferation and somatic hypermutation. (Gene Ontology, GO_0002467)

Genes (8):
BCL6 UNC13D MEF2C ADAM17 KLHL6 NFKB2 BCL3 CXCL13

Link: http://amigo.geneontology.org/amigo/term/GO:0002467
